# Bacterial Lung Diseases

Organism: Rattus norvegicus
Source: Rat Genome Database disease ontology annotations
Evidence codes: ISO sequence orthology

Pulmonary diseases caused by bacterial infections.

Genes annotated directly (1):
- Marco (macrophage receptor with collagenous structure): disease progression, ISO PMID:28298522

Further genes annotated to more specific terms (163):
Abcc1 Ace Ace2 Ada Ager Aicda Akt1 Alox5 Atm Atp1b2 Btk C3 C3ar1 C5 Cat Ccl19 Ccl2 Ccl4 Ccl5 Ccr2 Ccr5 Ccr7 Cd14 Cd274 Cd40
Cd80 Cd86 Cftr Chat Chi3l1 Chit1 Chuk Clec4m Clec5a Col3a1 Col6a1 Col6a2 Crhr1 Crhr2 Crp Csf3 Csf3r Cx3cl1 Cxcl1 Cxcl10 Cxcl11 Cxcl15 Cxcl2 Cxcl3 Cxcl6
Cxcl9 Cxcr2 Cxcr3 Cyp2j4 Defb4 Defb5 Dnase1l3 Edn1 Eif2s3 F2 Fcer2 Fcgr2a Fgd1 Flt1 Fn1 Foxp3 Galc Gp1ba Grk2 Hdc Hmox1 Hp Htra3 Icam1 Ido1
Ido2 Ifnar1 Ifng Ifngr1 Ifngr2 Il10 Il13 Il15 Il15ra Il17a Il17c Il17f Il18 Il1a Il1b Il1rl1 Il1rn Il22 Il22ra2 Il23a Il33 Il6 Inhba Irak3 Irf1
Irf3 Itgb2 Itgb3 Klrb1 Lamp1 Lbp Lcn2 Lep Lepr Lztr1 Mapk1 Mapk3 Mapk8 Masp2 Mbl2 Mc1r Mmp9 Mpo Ms4a1 Ncr1 Nod1 Nod2 Nos2 Pdcd1 Pdpn
Pecam1 Pgf Pik3cd Pik3cg Plac8 Pld4 Pmp22 Prkn Prps1 Pten Ptpn11 Ripk3 Rorc Serpine1 Sftpa1 Sftpb Sftpc Sftpd Sirt1 Slc35a2 Spib Stat3 Sting1 Tcf7 Tcl1a
Tgfb1 Tlr2 Tlr4 Tlr5 Tlr6 Tlr9 Tnf Tnfrsf13c Tnfrsf1a Tnfrsf1b Trem1 Upf3b Zc3h12a

Identifier: DOID:9008559
Parent terms: is a bacterial infectious disease; is a lung disease; is a Respiratory Tract Infections
Child terms with annotated genes: pneumonic tularemia (1); bacterial pneumonia (164)
